BHLHE41 (basic helix-loop-helix family member e41)
Homo sapiens, ChEA3 tissue library, prostate

Content: genes co-expressed with the factor in samples of this tissue

Co-expressed genes (300):
LOXL1, MANSC4, ZNF251, STRA6, ZNF248, MSMP, SPRY4, RP11-272G22.2, DRAXINP1, INAVA, MUC5B, PLAU, FER1L4, DKK1, PXDN, UNC13D, PODXL, APOBEC3G, SRSF5, GALNT6, CAPS, KRT75, MARK2P11, PAEP, STX1A,
LLNLR-271C9.1, VSTM5, KRT85, OSBPL7, KRT86, MICALL2, DCAF4, RGP1, ANOS1, KRT79, DCAF5, CTB-60B18.15, ROS1, SIPA1L1, CCDC9B, ANO1, PDGFB, OPN3, MYH16, ZSWIM8, PSEN1, LPIN3, LGALS3BP, GBA2, COL6A1,
MSANTD2, HLA-DRB8, STOML3, SMURF2, AKAP12, ZFYVE1, ADAMTS14, SEMA3F, MAMLD1, ALOX5AP, FAM9A, COL6A2, B3GALNT1, NUAK1, ADAM19, HOXB5, CDK5RAP3, APOBEC3C, ATG14, BCAR3, NFE2L3, NPEPL1, HOXB3, RP13-347D8.1, SPTSSB,
STAT2, RP11-281P11.1, FIBCD1, FGFR1OP2, FNTB, ZNF266, SULF2, ETV4, GSDMD, KRT87P, TMSB4X, TNC, HDAC7, HEPHL1, RP11-203F10.1, PTK2, COL13A1, ACSF2, UBE2Z, RP4-742C19.12, KISS1, KCNN4, NYNRIN, GGA3, GPR173,
PRR5L, CCNY, AQP7P1, CGB8, SDR42E1P4, C10orf55, OSCAR, OPRL1, TRIB2, MYL4, RBM25, ABCC3, SIRPD, NDUFA5P12, TGFB2, SOX21, CAMK2G, SCG5, KRT81, ARHGAP27, APP, EXD2, ENGASE, MROH3P, TRIM9,
BTF3P4, SEC24C, PI3, RECQL5, MMP10, SLC26A6, RP11-159J3.1, GLI3, ABLIM3, GDPD5, CUEDC1, KLF10, ATG16L1, CLTRN, SLC35F2, SLC28A1, SMOC1, AC060834.2, TMEM39A, P4HA1, ARFGAP1, DPF3, PLEKHG5, RP13-104F24.3, POU1F1,
RPS23P3, SH2D3A, BLCAP, MSN, ROBO4, KYNUP1, CTB-47B8.5, PPARG, FZD8, DDX5, FRMD6, RP11-44N17.1, CNTNAP3B, IRF9, TYK2, PPFIBP1, GPR39, TSPAN6, ZNF558, GUCY1B2, SEMA7A, ADGRE5, SLC20A1, RIN2, MAN1A1,
RP11-240B13.2, NOX5, PARP10, ATP5F1AP8, STK36, NRBF2, CH507-9B2.9, MSL3, TOP6BL, ASAP1, TNNT1, CTHRC1, SEMA3A, SHFL, FGD1, SALL4, CTD-2509G16.3, NHS, MGAT5, ERAS, MMP23A, ATP9A, TLE2, CPT1B, COL5A3,
NFATC4, ENDOV, COL4A5, RP13-128O4.3, FSTL1, INHBB, SPATS2L, PMEPA1, RP11-1036E20.7, PGS1, KLK6, PKIA, CREM, COL4A2, MMP9, RP13-104F24.1, IL1RAPL2, OBSL1, PRSS23, AGAP6, RPS4XP7, REC8, FUT8, HOXB6, CA9,
POFUT4, ACOT9, VEGFC, ERGIC2, NPAS2, ACTN1, EFNB3, KRT127P, SLC4A11, CALB1, WWC3, UNK, CCNL2, EVA1A, ITGB3, SPAG4, CAPRIN2, AP1G2, STXBP2, BMP1, SDR42E1P3, DAPL1, CLDND1, RHBDF2, ITGA3,
OAS2, CTSC, POFUT2, NOX1, OFD1, SMPX, ITGB4, MAGED2, SETD4, GAA, SAP30BP, MAGEB17, WWTR1, WNT7A, CAPN2, ITGBL1, PFKFB4, HMGA2, RP11-352E6.2, VCL, DERL1, RNF207, MTMR11, KIF7, RP11-545J16.1,
NOL4L, TMUB2, TMEM45B, GPC4, TMEM86B, TMEM74B, RNF19BPY, C2CD2, SYT9, IL18, PRPF39, MYEOV, CREBZF, NRP1, ANKZF1, PARD3, LAMB2, COG1, RGL3, RTL8B, PILRB, ZNF692, TSPYL5, CYCSP33, COL4A1
